Organism: Homo sapiens
Source: Orphanet rare diseases and associated genes

Associated genes (1):
- SLC9A6 (solute carrier family 9 member A6): disease-causing germline mutation(s), PMID:18342287

Disease: Christianson syndrome
A rare developmental defect during embryogenesis characterized by intellectual deficit, ataxia, postnatal microcephaly, and hyperkinesis.
Identifier: ORPHA:85278
Parent terms: is a Multiple congenital anomalies/dysmorphic syndrome-intellectual disability; is a Cerebral malformation with epilepsy; is a X-linked cerebellar ataxia; is a Genetic multiple congenital anomalies/dysmorphic syndrome-intellectual disability; is a Syndromic genetic disorder with strabismus; is a Syndromic disorder with strabismus
